Organism: Homo sapiens
Source: Harmonizome dataset Reactome Pathways 2014
Set type: pathway

Genes (23):
CNOT1, CNOT10, CNOT11, CNOT12, CNOT2, CNOT3, CNOT4, CNOT6, CNOT6L, CNOT7, CNOT8, CNOT9, EIF4A1, EIF4A2, EIF4A3, EIF4B, EIF4E, EIF4G1, PABPC1, PAIP1, PAN2, PAN3, PARN

Set: Deadenylation of mRNA
Link: http://www.reactome.org/PathwayBrowser/#/R-HSA-429947
